# LIX1L

Organism: Homo sapiens
Source: miEAA, miRTarBase mature

microRNAs (62):
hsa-miR-4790-3p hsa-miR-6808-5p hsa-miR-25-5p hsa-miR-3192-5p hsa-miR-4646-5p hsa-miR-485-5p hsa-miR-593-3p hsa-miR-619-5p hsa-miR-5192 hsa-let-7a-5p hsa-miR-661 hsa-miR-5699-3p hsa-miR-940 hsa-miR-6818-3p hsa-miR-4722-5p hsa-miR-93-5p hsa-miR-7160-5p hsa-miR-4649-3p hsa-miR-3929 hsa-miR-3650 hsa-miR-4314 hsa-miR-7703 hsa-miR-766-3p hsa-miR-6720-5p hsa-miR-339-5p
hsa-miR-6732-3p hsa-miR-4793-3p hsa-miR-4695-5p hsa-miR-1827 hsa-miR-6893-5p hsa-miR-508-5p hsa-miR-6512-3p hsa-miR-6849-3p hsa-miR-4649-5p hsa-miR-1247-3p hsa-miR-4684-5p hsa-miR-503-5p hsa-miR-939-3p hsa-miR-4755-3p hsa-miR-10b-5p hsa-miR-575 hsa-miR-4662a-5p hsa-miR-204-3p hsa-miR-6895-3p hsa-miR-4486 hsa-miR-6729-5p hsa-miR-4252 hsa-miR-4768-3p hsa-miR-548c-3p hsa-miR-1298-3p
hsa-miR-100-5p hsa-miR-10a-5p hsa-miR-6858-3p hsa-miR-4676-5p hsa-miR-665 hsa-miR-510-5p hsa-miR-4421 hsa-miR-6506-5p hsa-miR-4478 hsa-miR-4693-3p hsa-miR-6884-5p hsa-miR-1257
